# alsterpaullone

Organism: Homo sapiens
Source: DSigDB
Evidence: Therapeutic Target Database

Inhibitor (4):
CDK2, GSK3B, CDK5, CDK1
